resistance to chemicals: normal (cisplatin)
Saccharomyces cerevisiae S288C, Saccharomyces Genome Database phenotype annotations

Parent terms: is a resistance to chemicals: normal

Genes whose perturbation gives this phenotype (1):
- POL4 (DNA-directed DNA polymerase IV): null, homozygous diploid PMID:16219787
